# PMC8335898-12864 2021 7904 MOESM11 ESM.xlsx-dn Fts2 Input Vs Fs2 Input-Unnamed 13

Organism: Homo sapiens
Source: Enrichr library Rummagene signatures
Set type: gene sets mined from supplementary tables of open-access papers
Resource: https://rummagene.com/

Labelled down (590):
ABCC8 ABCG2 ABHD16A ABHD17B ACKR3 ACLY ACSL1 ACTA1 ACVR2A ACYP1 ADAM17 ADAM2 ADCY8 ADGRA2 ADGRE1 ADGRF1 ADGRF3 ADGRF4 ADGRG1 ADGRG2 ADGRG3 ADGRG6 ADGRG7 ADGRL2 ADGRL4
ADIG ADSS1 ADSS2 AGMO AGO2 AIMP1 AKAP10 AKR1E2 AMBP ANAPC10 ANGPT1 ANGPTL4 ANXA1 AP5M1 APLP2 APTX ARHGEF2 ART4 ASIC1 ASIC5 ATOH1 ATP2A1 ATXN1 B3GLCT BAK1
BAMBI BATF3 BDKRB1 BEST1 BLOC1S6 BLTP3A BMP15 BOD1L1 BPIFB2 BPIFB3 BPIFB4 BPIFC BRCC3 C4A C4B C4B_2 C5AR1 CAB39L CACNB1 CALCR CAMSAP2 CAPN15 CASR CCAR2 CCDC179
CCL2 CCL28 CCL5 CD101 CD274 CD40 CD70 CEND1 CENPC CENPI CENPM CENPU CEP162 CEP295 CEP41 CEP83 CERS2 CERS3 CERS4 CFAP36 CFAP45 CFAP52 CFAP57 CFAP58 CFAP70
CFAP97 CFD CFDP1 CHD1 CHUK CIPC CIRBP CLIP3 CMTR1 CNP CNPY3 COPG1 COPS5 CPQ CRACR2A CRACR2B CREB1 CRISP1 CXCL14 CXCL5 CXCL6 CXCL9 CYCS CYP21A1P CYP21A2
CYP7A1 CYSLTR2 DAPK3 DBP DCPS DCSTAMP DDOST DDR1 DDX3Y DECR1 DEGS1 DGAT1 DHX16 DHX58 DLD DMTN DNAJB1 DNAJC3 DRC11L DUS2 DUSP1 DXO DYNLL1 ECE1 ECI1
ECI2 EDF1 EDNRB EGR2 ELP6 EMC3 EMC4 EMC9 ENPP2 ENTPD1 ERC1 ERICH6 ERP44 ESRRA EWSR1 FABP2 FABP5 FABP5P3 FABP7 FAIM FATE1 FBXO32 FCER2 FFAR2 FITM1
FOLH1 FOLH1B FOXN3 FOXO1 FOXO3 FOXO4 FSHB FUNDC2 FUOM GAD2 GALNT15 GALNT16 GALNT18 GAPDH GATM GCN1 GCSAM GDF11 GFPT1 GJA1 GLIS2 GP1BB GP9 GPANK1 GPI
GSE1 GTF3A HACD1 HACD3 HACD4 HBEGF HCAR1 HCST HGH1 HILPDA HLA-DMA HMGN2 HNRNPLL HOGA1 HS3ST6 HSPD1 HYKK ICAM1 ICAM2 ICE2 IFI30 IFIH1 IGF2R IK IL17A
IL17F IL4 IL5 IL7 IL7R INPPL1 IRF1 IRF8 ITGA2 ITGB1 ITGB2 ITGB3 ITIH4 ITPRID2 IYD JADE1 JADE2 JCHAIN KAT2A KAT6B KAT7 KCNA2 KCNB1 KCNIP1 KCNN3
KCNN4 KDM6A KDM7A KIFBP KISS1R KIZ KLF9 KLHL41 KLHL42 KLK1 KLK15 KLRC4-KLRK1 KLRK1 KRT2 LEAP2 LIMA1 LINS1 LIPG LMAN2 LMNTD1 LPAR2 LPAR3 LRR1 LRRC75A LRRIQ3
LTA LY86 LYVE1 MAGI1 MAP3K19 MAPK1 MAPK3 MAPK9 MAVS MB21D2 MCU MDH2 MED27 MED7 MEOX2 MEST METTL16 MFSD6 MGARP MGAT4C MKI67 MLC1 MMP14 MMP25 MMUT
MOB4 MOCS3 MPC2 MPG MRPL58 MSMO1 MSRB1 MSS51 MT-CYB MT1X MT2A MTERF1 MTERF2 MTERF3 MTERF4 MTFR2 MTHFS MTSS1 MYCL MYCLP1 MYL11 NAA38 NABP1 NADK2 NAF1
NAMPT NCOA2 NCOA3 NDC1 NELFA NELFB NELFE NGF NKAIN3 NLRC3 NME8 NOC3L NOCT NOS1 NPSR1 NPVF NR1I2 NR5A1 NREP NTNG2 NTRK3 NUDT14 NWD2 OASL ODAM
OGT OPALIN OPRL1 OPRM1 OTULIN OXCT1 P2RY10 P3H1 P3H2 P3H3 P3H4 P4HA1 PAPPA PAXBP1 PBRM1 PCK2 PCSK1 PDE5A PDLIM5 PHYKPL PIDD1 PIK3CG PLA2G6 PLEKHD1 PLIN1
PLIN3 PLIN5 PMEPA1 PNPLA2 POLR2I POU2F1 PPP1R12A PPP1R14A PPP1R21 PPP4R3A PPP4R3B PRMT9 PROP1 PRR3 PRRC2C PRRT2 PSEN2 PSMB9 PSMC5 PSORS1C2 PTBP1 PTBP2 PTBP3 PTGIS PTGR1
PTPN1 PXYLP1 RAB1B RAB1C RAB29 RAC1 RAD21 RAD51B RAE1 RAG1 RAG2 RBFA RBM38 RETN RGCC RHOT2 RIC1 RLN3 RPL22 RPN2 RPS4X RPSA RPSA2 RTCA RTL1
RTN4R RUNX3 RXFP2 RXRB S100G SARAF SAT1 SAT2 SAXO2 SCAF11 SCAF8 SDC1 SDC2 SDHC SERPINE1 SERPINE2 SERPINH1 SFTPB SGMS1 SHTN1 SLA SLC11A1 SLC17A2 SLC17A4 SLC1A1
SLC1A5 SLC22A7 SLC22A8 SLC23A1 SLC25A14 SLC25A24 SLC25A27 SLC29A1 SLC2A2 SLC2A4 SLC35G1 SLC35G2 SLC38A2 SLC44A2 SLC45A2 SLC4A5 SLC5A1 SLC5A5 SLC9A1 SLC9A3 SLC9A4 SLC9A5 SLC9B2 SLF1 SLITRK4
SMAD3 SMAD4 SMAP2 SMARCA5 SNRPA SOCS6 SON SORBS3 SPAST SPCS1 SPEF2 SPI1 SPINK4 SPRR1B SREBF2 SRGAP2 SRSF5 SRSF6 SSTR5 ST3GAL1 STING1 STK11 STK26 SULT1A1 SULT1A2
SULT1A3 SULT1A4 SULT4A1 SUN5 SUSD6 TAF1A TAPBP TBX21 TEAD4 TEK TENM2 TENM4 TFB1M TFIP11 TGFBR1 TIMP3 TIMP4 TKFC TLDC2 TLN1 TLR6 TMEM233 TMPRSS15 TNFRSF1B TNFRSF8
TNFSF10 TNFSF11 TNFSF12 TNFSF12-TNFSF13 TNFSF13B TNK2 TNNC1 TOR1A TP53 TPT1 TPT1P8 TRA2B TRAFD1 TRHDE TRIM43 TRIM43B TRIM49 TRIM49B TRIM49C TRIM49D1 TRIM49D2 TRIM50 TRIM51 TRIM51G TRIM55
TRIM64 TRIM64B TRIM64C TRIM77 TRMT10A TRMT10B TRPM2 TSTD1 TTF1 TUBA1A TUBB2A TWIST1 UBA1 UBE2I UNC45B UQCR10 USP28 USP7 VARS1 VDR VEGFA VIPR2 WAPL WDR45B WEE2
WLS WT1 XCL1 XCL2 XDH YIPF5 ZBED6 ZBP1 ZBTB18 ZFP36L2 ZNF112 ZNF322 ZNF414 ZRANB2 ZSCAN26

Study: PMC8335898
